chr10 19996770 19996841
Gallus gallus, miEAA, miRBase Cluster precursor

microRNAs (2):
gga-mir-184, gga-mir-184b
